gga-miR-12223-3p
Gallus gallus, miRDB v6.0

Method: targets predicted by MirTarget, scored from 50 to 100; a score above 80 is most likely real

Predicted targets, score 80 to 90 (61):
- ABCG1 (ATP binding cassette subfamily G member 1)
- ATP6V1H (ATPase H+ transporting V1 subunit H)
- ATR (ATR serine/threonine kinase)
- BMP2K (BMP2 inducible kinase)
- C11orf97 (chromosome 11 open reading frame 97)
- CHMP1B (charged multivesicular body protein 1B)
- CHPF2 (chondroitin polymerizing factor 2)
- CHRNA8 (neuronal acetylcholine receptor subunit alpha-7-like)
- CLEC3A (C-type lectin domain family 3 member A)
- CTNNA3 (catenin alpha 3)
- DACH1 (dachshund family transcription factor 1)
- DCDC2 (doublecortin domain containing 2)
- DNAJC10 (DnaJ heat shock protein family (Hsp40) member C10)
- E2F7 (E2F transcription factor 7)
- GABRG1 (gamma-aminobutyric acid type A receptor gamma1 subunit)
- GARNL3 (GTPase activating Rap/RanGAP domain like 3)
- GINS3 (GINS complex subunit 3)
- HEPH (hephaestin)
- IFT81 (intraflagellar transport 81)
- IL17REL (interleukin 17 receptor E like)
- IL2RB (interleukin 2 receptor subunit beta)
- KDM7A (lysine demethylase 7A)
- LMO7 (LIM domain 7)
- LOC422151 (fibronectin type III domain containing 3A-like)
- LRRIQ4 (leucine rich repeats and IQ motif containing 4)
- MAP3K7 (mitogen-activated protein kinase kinase kinase 7)
- MARK1 (microtubule affinity regulating kinase 1)
- MIB1 (mindbomb E3 ubiquitin protein ligase 1)
- NFATC1 (nuclear factor of activated T-cells 1)
- NIPA1 (non imprinted in Prader-Willi/Angelman syndrome 1)
- OFCC1 (orofacial cleft 1 candidate 1)
- ORC5 (origin recognition complex subunit 5)
- OVALX (ovalbumin-related protein X (SERPINB14C))
- OXSR1 (oxidative stress responsive 1)
- PANK3 (pantothenate kinase 3)
- PDE3B (phosphodiesterase 3B)
- PTDSS1 (phosphatidylserine synthase 1)
- QNG1 (Q-nucleotide N-glycosylase 1)
- RAC1 (ras-related C3 botulinum toxin substrate 1 (rho family, small GTP binding protein Rac1))
- RBP1 (retinol binding protein 1)
- RWDD1 (RWD domain containing 1)
- SCG3 (secretogranin III)
- SDHAF3 (succinate dehydrogenase complex assembly factor 3)
- SEMA3A (semaphorin 3A)
- SET (SET nuclear proto-oncogene)
- SGK1 (serum/glucocorticoid regulated kinase 1)
- SGTB (small glutamine rich tetratricopeptide repeat containing beta)
- SHOC2 (SHOC2, leucine rich repeat scaffold protein)
- SLC39A9 (solute carrier family 39 member 9)
- SLC45A4 (solute carrier family 45 member 4)
- SPTLC1 (serine palmitoyltransferase long chain base subunit 1)
- STAM (signal transducing adaptor molecule)
- STOX2 (storkhead box 2)
- SUPT20H (SPT20 homolog, SAGA complex component)
- TMIE (transmembrane inner ear)
- TPRKB (TP53RK binding protein)
- TTC33 (tetratricopeptide repeat domain 33)
- USP25 (ubiquitin specific peptidase 25)
- VAMP3 (vesicle-associated membrane protein 3)
- WBP4 (WW domain binding protein 4)
- WDTC1 (WD and tetratricopeptide repeats 1)

Predicted targets, score 90 to 100 (16):
- TXNRD2 (thioredoxin reductase 2)
- GCG (glucagon)
- LOC107053246 (exocyst complex component 1-like)
- NRAP (nebulin-related anchoring protein)
- RNF128 (ring finger protein 128, E3 ubiquitin protein ligase)
- NUMB (NUMB, endocytic adaptor protein)
- DR1 (down-regulator of transcription 1)
- SLC24A4 (solute carrier family 24 member 4)
- SGPL1 (sphingosine-1-phosphate lyase 1)
- CLRN3 (clarin 3)
- OSGEPL1 (O-sialoglycoprotein endopeptidase like 1)
- HAL (histidine ammonia-lyase)
- RABGAP1L (RAB GTPase activating protein 1 like)
- CCZ1 (CCZ1 vacuolar protein trafficking and biogenesis associated homolog (S. cerevisiae))
- AGO4 (argonaute 4, RISC catalytic component)
- ZNF652 (zinc finger protein 652)

Transcript models since retired from RefSeq, score 80 or more (54):
XM_015276555, XM_015283877, XM_015280448, XM_004949286, XM_015275987, XM_004949285, XM_004938345, XM_015284174, XM_015290300, XM_015280086, XM_015278348, XM_004949282, XM_015289467, XM_015280450, XM_015280494, XM_015282175, XM_015277097, XM_015280445, XM_015288654, XM_015278278, XM_015276556, XM_015280444, XM_015288652, XM_015278496, XM_001233410,
XM_015285868, XM_015283879, XM_015274891, XM_015278349, XM_015290301, XM_015283878, XM_015278653, XM_004938639, XM_015278347, XM_015280443, XM_015290302, XM_015283900, XM_015283899, XM_015274672, XM_004949281, XM_004936599, XM_015280446, XM_015282154, XM_015286943, XM_015276553, XM_004949283, XM_015278277, XM_015287855, XM_004941065, XM_004949280,
XM_015300547, XM_004935725, XM_418324, XM_015283874
